Organism: Aspergillus nidulans FGSC A4
Source: Gene Ontology annotations
Aspect: biological process
Evidence codes: IBA biological aspect of ancestor

Genes annotated directly (1):
- ANIA_07550 (alkaline phosphatase family protein): involved in, IBA

Further genes annotated to more specific terms (49):
- atp4 (F1F0 ATP synthase subunit 4)
- ANIA_03964 (non-canonical purine NTP pyrophosphatase)
- ANIA_02334 (class II fructose-bisphosphate aldolase)
- ANIA_11499 (ATP synthase subunit epsilon family protein)
- ANIA_04927 (ATP synthase subunit H)
- ANIA_08021 (protein vmaA)
- ANIA_06287 (F1F0 ATP synthase subunit 5)
- ANIA_08022 (uncharacterized protein)
- ANIA_05908 (protein tpiB)
- ANIA_00252 (F1F0 ATP synthase subunit gamma)
- ANIA_02583 (glyceraldehyde-3-phosphate dehydrogenase (phosphorylating) gpdC)
- hxkA
- ANID_20004 (hypothetical protein)
- ANIA_02638 (hexokinase hxkB)
- ANIA_01523 (F1F0 ATP synthase subunit alpha)
- ANIA_06232 (H(+)-transporting V1 sector ATPase subunit B)
- enoA
- ANIA_10032 (F1F0 ATP synthase subunit delta)
- ANIA_02875 (fructose-bisphosphate aldolase FBA1)
- ANIA_01888 (class II fructose-bisphosphate aldolase)
- swoH
- ANIA_01202 (protein ndxA)
- atp9
- ANIA_06037 (glucose-6-phosphate isomerase)
- ANIA_06631 (F1F0 ATP synthase subunit d)
- ANIA_11303 (ATP synthase subunit e)
- ANIA_03223 (6-phosphofructo-1-kinase)
- ANIA_04255 (hexokinase hxkC)
- AN8861
- ANIA_03059 (protein pgmA)
- adk1 (adenylate kinase ADK1)
- ANIA_00490 (putative CTP synthase)
- ANIA_11543 (ATP19 family protein)
- pgkA (phosphoglycerate kinase pgkA)
- ANIA_10047 (uncharacterized protein)
- ANIA_10626 (F0F1 ATP synthase subunit alpha)
- pkiA
- ANIA_02180 (protein xprF)
- ANIA_11444 (F1F0 ATP synthase subunit i)
- ANID_20017 (ATP synthase subunit 9)
- ANID_20010 (ATP synthase subunit 6)
- atp8
- ANIA_00943 (F1F0 ATP synthase subunit g)
- ANIA_02315 (F1F0 ATP synthase subunit beta)
- ANIA_11565 (F1F0 ATP synthase subunit f)
- ANIA_00259 (adenylate kinase ADK2)
- gpdA (glyceraldehyde 3-phosphate dehydrogenase GpdA)
- ANIA_00210 (apyrase)
- tpiA

GO term: nucleoside triphosphate metabolic process
The chemical reactions and pathways involving a nucleoside triphosphate, a compound consisting of a nucleobase linked to a deoxyribose or ribose sugar esterified with triphosphate on the sugar.
Identifier: GO:0009141
Synonyms: nucleoside triphosphate metabolism
Parent terms: is a phosphorus metabolic process
Child terms with annotated genes: nucleoside triphosphate biosynthetic process (24); nucleoside triphosphate catabolic process (2); ATP metabolic process (43); CTP metabolic process (3); GTP metabolic process (2); ITP metabolic process (1); UTP metabolic process (1)
